# chemical compound accumulation: increased ((1->3)-beta-D-glucan)

Organism: Candida albicans SC5314
Source: Candida Genome Database phenotype annotations

Genes whose perturbation gives this phenotype (1):
- SSR1 (Ssr1p): null, homozygous diploid, classical genetics, increased cell wall beta-1,3-glucan PMID:16024227

Parent terms: is a chemical compound accumulation: increased
